S-166659
Homo sapiens, DGIdb

Targets (4):
- GNAS (GNAS complex locus): DTC
- KDM4A (lysine demethylase 4A): DTC
- KDM4E (lysine demethylase 4E): DTC
- MAPT (microtubule associated protein tau): DTC
